EIF4G1
Homo sapiens, Harmonizome dataset Pathway Commons Protein-Protein Interactions

eukaryotic translation initiation factor 4 gamma, 1. The protein encoded by this gene is a component of the multi-subunit protein complex EIF4F. This complex facilitates the recruitment of mRNA to the ribosome, which is a rate-limiting step during the initiation phase of protein synthesis. The recognition of the mRNA cap and the ATP-dependent unwinding of 5'-terminal secondary structure is catalyzed by factors in this complex. The subunit encoded by this gene is a large scaffolding protein that contains binding sites for other members of the EIF4F complex. A domain at its N-terminus can also interact with the poly(A)-binding protein, which may mediate the circularization of mRNA during translation. Alternative splicing results in multiple transcript variants, some of which are derived from alternative promoter usage. [provided by RefSeq, Aug 2010] (NCBI Entrez Gene Database, 1981)

Link: http://www.ncbi.nlm.nih.gov/gene/1981
Set type: interacting protein
Association: protein-protein associations from low-throughput or high-throughput protein-protein interaction data
Measurement: association by data aggregation

Genes (1497):
PUS1 PSMC6 MTHFD1L SRSF2 ATP6V1H TRAF6 PSMA4 SEC63 CBL CTSD HSPE1 RPS13 TFPI NUP214 CRYBG1 LMNB1 KIFC1 DSP HSPH1 PIN1 PKM RARS1 EPS15L1 ATP5F1C MDN1
RBM12 INPPL1 ACTR3 MKNK1 RBM27 SNRPD3 GRB2 HNRNPLL TARDBP RBM4 THRAP3 HIP1R KRT4 FTSJ3 MYO18A TMED2 RTRAF DDX6 TNK1 TOP2A RASAL3 TRIP12 DPY30 DNAJC9 CSNK1A1
AGPAT5 HKDC1 FBXO22 GOLGA2 YWHAB CCT4 DHX15 TCERG1 ABT1 SRSF6 GTF3C1 MRPS35 BCLAF1 PAN2 MARCKSL1 TOP2B ATP1A4 ESD PPA2 PPP2CB PSMD11 RPL37 SCAP KPNA2 CUL3
CFAP410 ACTB RPS21 RPS6KA1 SART1 PPIL1 PPA1 NDUFS1 KRT18 SEPTIN9 DUS3L PRRC2B HNRNPA2B1 PABPN1 RPP38 PSMD4 POLR2E P4HB NCSTN DHX38 HNRNPUL1 ATP2B3 RBM17 LSM7 SMARCA4
SEC23B POLD2 PSMA7 OLA1 POLDIP3 SHOC2 CLTC NAP1L1 G3BP2 NSUN2 RPS16 FLNC RPL12 CPSF1 UBA52 DLAT ARHGEF7 GNB1L STAT3 ATP1A1 MRPS2 HBG2 GK PCBP2 TRIP13
AZI2 PUS7 EIF4A1 WDR77 TJP1 RPL15 HMGA1 THBS1 FXR2 RAB31 CAT GAK GOLGB1 SRSF1 RANBP1 PI4KA IK PSMC4 CCAR1 GNL2 RPL13 DDX39B RPL19 FEN1 KRT78
GNAL SND1 LAMB2 DPYSL2 DHRS2 RRM1 ADD1 SEC31A PRPF19 LSM12 HMGB3 WDTC1 PRKCD CCDC124 RBM14 RAD21 HNRNPC SUPT4H1 EEF1B2 SRRM1 EIF3G PRPF3 HDAC1 KRT14 RPN1
RBMX MYL6 PRKDC MYBBP1A EEF1G LUZP2 ATP2A1 KHSRP APOE SDAD1 ASPH HNRNPA1L2 SNRPA1 MRPS14 NELFB ZFYVE9 GNAO1 RPL5 ATAD3A PDCD6 RPL14 SDHA ILF2 PKN1 GLYR1
MCM3 GFPT1 CAMK1D ZCCHC8 NELFA MACROH2A1 RPS18 PARN CBX3 AURKB PHF5A H1-0 PPP1CC CAPZB ACTN1 LRP1 LUC7L2 SEPTIN2 SQOR CNOT2 UBTF SMARCC1 EIF2S2 STAU1 CCT6A
PSMD2 SRSF11 H1-5 ATP5PD ATXN2L GCN1 KTN1 SUB1 VCAM1 SNX3 CORO7 ASAH1 HSP90AA2P RFC5 ZMPSTE24 TMEM214 CHD4 FLOT1 C19orf53 ARFGEF2 TUBAL3 ATIC TUBA1C PFKL NTPCR
SRSF4 KRT1 NOLC1 EMG1 RPS4Y2 MOGS RPS3 CNOT7 PTPN11 INTS1 TFG EIF4EBP1 RPL23A PAICS PPID BLVRB SLC25A13 NPLOC4 CYCS MRM1 QARS VAPA RPL36 EPB41L5 HS2ST1
NRDC LSM14B SPATS2L ESYT2 GTF2B GNAT3 RPL27 EIF3M ARHGEF2 ATP2A2 GUF1 RAC1 UBE2NL ACOX1 SF3B3 CNOT3 PKP3 STAT5B GRK2 SUPV3L1 RTCB PSMB1 NDUFA2 XRCC6 MGME1
MICU1 DDX18 ASCC3 RPL26 XPO4 NSRP1 PSMC3 IGF2R ZWILCH RPLP1 MRPS18B OTULINL DDX17 TRA2B M6PR GTPBP10 UHRF1 CKAP4 AHCY NXF1 NOP14 ESR1 USP7 MRPS11 DDB1
AKAP1 RBM42 LANCL1 PRKCSH TUBB4B BYSL CHCHD3 DRG1 SUN2 U2SURP COPB2 BRCA1 CAMK2D EIF2A ACOT8 SLC25A5 SFXN3 PLAA PPP1CB VPS35 ARPC5 MARK2 PCBP1 DDX42 RPL36AL
TTC9C TNPO1 IDH2 PEG3 PLK1 NCBP1 AIMP2 ATP5F1A SSBP1 ATP5F1B TSN EIF4B NSF LACTB CUL4B DDX46 HK2 CDK3 EIF5B GTPBP1 YWHAG TOP1 LSM3 HDAC6 H2BC13
USP39 AP2B1 KRT7 EIF3L LGALS3BP TNK2 NACA NRF1 DDX3Y FXR1 ATG7 RPS19 CELF1 TBL2 RPS6KA3 UTP18 RPL27A NUP93 NOP58 EIF3J FDFT1 GSK3A RPL32 CNP CNOT6
NME1 POLR1G MATR3 KCNAB1 SLC25A24 COPA ERI1 SRPRA SERPINH1 S100A10 SLC2A1 SCFD2 TECR HDLBP UBAP2L BZW2 RFC4 POLD1 HNRNPDL SLC7A5 DHCR7 CPT1A FUBP3 ABCF1 YWHAE
KRT9 CUL4A SRPK2 CCDC88C HSP90B1 EIF3I SLC3A2 RPS5 SNRPE PRKAG1 AAK1 TRMT6 TMED10 MRPS18C PNP ERLIN2 ATP2B2 CCT2 SYK ARSB NOP56 VCL CSNK2B POLR2I ACTG1
HSPD1 PTCD3 LARP4B NCKAP1L DYNC1I2 PSIP1 BUD23 PDCD6IP UTP14A PSMC2 RANBP2 ZCCHC3 RPL11 PDCD10 PTBP1 KLC1 ANKHD1 DSC1 MTA2 OGDH CLPB BAG6 PLS3 GOLGA7 AURKA
RPS25 SNRPC PRKAG2 PLIN3 FLII KRT17 MRPL19 FASTKD2 GLRX3 XPOT MRPL9 ESYT1 PFKP IPO5 IST1 MRPS16 NOMO1 H1-1 TSR1 NCAPD3 PRDX2 ERGIC3 SDCBP MIDEAS ZC3H15
DDX20 RPS8 GEMIN5 YBX3 MYO1C TIAL1 AKR7A2 HAT1 RPL36A RPS24 RPLP0 LYPLA2 CSTF3 CNOT12 XRCC5 TOMM34 CTSH AP1B1 PCMT1 PAN3 GSTP1 DNAJB11 POP1 FARP1 NELFCD
PSMD9 CNOT10 SRPRB RBM15 LPCAT2 EPPK1 DHX9 CYRIB TUBB3 AP2M1 RRS1 VARS1 PRDX1 MSH6 TNRC6C MRE11 MYH14 SRSF5 NOA1 PTRH2 YWHAZ USP3 MPO CHERP CARS1
NPM1 CARD9 TGM3 CPSF3 ACAT1 AP3B1 KRT2 EFTUD2 APEH KRT13 MACF1 LSM1 USP15 CSE1L PRKAB2 MYH9 TJP2 TBC1D15 EXOSC4 IKBKG CYFIP1 SYNCRIP SMCHD1 DYNLL1 ANP32A
RTCA TUBA1B CHMP4B NAA15 CCDC86 KRT19 HSD17B10 RPL22 PUS7L MYO6 RPL26L1 NUAK1 LYPLA1 TRAP1 IGF2BP2 RPS2 LGR4 CTPS2 HIP1 HSP90AA4P ATAD3C DARS2 PRKACB HNRNPAB PNO1
SCYL2 PSMC1 MARS1 RBM19 NIBAN1 TF ALDH1L2 RPL13A COPG2 CPSF6 GFPT2 TUBB8 DNAH2 RPN2 HNRNPA1 TCOF1 PGAM5 FARSB GNA13 TRIM25 HSP90AB1 RSL1D1 TRMT61A SFPQ CYRIA
VIM OGDHL DBN1 PLEC DNM3 GNB1 PRPF6 NARS1 PIGK PEG10 DDX47 ATXN10 NQO2 HSPA1L ANXA5 SUMO1 STK3 HMGB1 IGF2BP3 ULK3 IGF2BP1 HSDL2 EXOSC10 NDUFS3 AUH
UPF2 CSTF1 PTPN23 RPL7 CBR3 HPSE CDK2AP1 SIK3 HNRNPH1 EIF3E MBNL1 HBZ KCNAB2 GSTK1 RAP1B PTGES3 STOM QKI ACTN2 PIM1 MELK EHHADH DNM1 PHF3 PRPF8
DLST MAPK8 CWF19L1 RPL10A TRIM29 DYNC1H1 SEC24C SUPT16H FMR1 GNB4 SSRP1 TMED9 RPL3 ACTG2 RPL10 TSLIG2 TRIM28 TNPO2 IGHG1 NUP210 SLC25A3 MSH2 DDX21 PSMD13 EIF3D
RPLP2 PLS1 STRAP PSMD6 ADK UBE3A NAT10 PPIA TANK POLR2D EML4 ACP1 LMNA PSMD7 MPHOSPH10 EXOSC6 RAN ATP4A DIS3 KIF5A LSM6 RPA1 EIF4E CELF2 POLR3C
TIMM50 LUC7L DNM1L DNAJC7 HTRA2 ATP5F1D ETF1 CAPRIN1 FERMT3 SURF4 TFAM ADD3 SCRIB MYO1E GNA12 EPN1 EPB41L2 NAPA BRI3BP RRBP1 H1-10 EIF4A3 PRPF31 MCM2 EPB41
NCBP2 H3-4 UBC SLC1A5 S100A7 IARS1 PRKAA2 DDX3X UFL1 HARS1 ACOT9 CNOT6L SF3A1 IKBIP PSMA2 AFG3L2 RAP2B A1CF CYFIP2 KPNB1 EIF3F PRKACA PES1 KRT6B PDCD4
LRRC8C RPL17 LSM2 DCD TP53 HSPA7 PFDN2 APRT APEX1 HSPB1 UQCRC2 SF3B1 HEXIM1 SNRPB2 RBM3 ZC3H7B ALDH2 IMP3 SF3A3 PSMB8 RPS9 RPL21 RCC1 LARS1 SCAF4
PBXIP1 SLIRP IFI16 ZFP91 YBX1 KCTD12 MVP ACSM3 CHMP2A GTF2I MRPS9 SRM HEXIM2 CHTF18 PSMB2 SNRPF RUVBL1 PCM1 NUP155 PPL PABPC1 EZR DEK PPIH LGALS1
LYZ MRPS31 HACD3 SF3B2 DDX27 UCK2 PRP4K RPL4 DAZAP1 ITGA5 ALB ACTN4 PSMD12 TNIK MED1 AFDN ATL3 MRPS28 RPL35A POP5 TSLIG3A MRTO4 ASF1A FTL MAP3K11
RANGAP1 GAR1 GP1BB DNAJA2 TUBB4A SHMT2 MTFMT HDAC2 POLRMT KIDINS220 MACROD1 CSNK2A1 DHCR24 HSP90AB2P PUM1 VDAC1 HSD17B4 ZYX CORO1C XPO7 NOP53 MCM6 HRNR GNB2 SIK2
CAVIN1 PDIA4 ACO2 CDC42 ARL2 GSN SUPT5H BABAM2 HBA2 SCAMP3 ZNF787 MEMO1 HADHA PTK2B CLTA SSB VASP SPTAN1 RBBP4 RNMT VAMP8 TRAF2 GNAI2 STXBP2 IMPDH2
PSMA1 GMPS EP400 RAC2 TMEM109 RAB35 EEF1E1 POLR2B RPS6KA4 STMN1 FKBP4 NUCLEOLIN NUFIP2 ABCD1 SPTBN1 MYO1B SDHB SREK1 DHX30 RPL24 ATP2A3 COPE HADHB FER SPR
ATP2B1 ITGB2 GRWD1 EIF3B YARS2 PRRC2C GNAI3 XRN2 CSNK2A2 SRSF7 MAP4 ELAVL1 HSP90AA1 FAM120A RPS3A CACYBP RPL18 PECR COBLL1 PKLR PPP1CA RPL38 SYMPK RUVBL2 MRPL48
RPS12 SRSF9 GRK3 GANAB ECPAS PIK3R2 AARS1 ACTC1 IPO8 TYMS KARS1 ATP6V1B2 NOP2 FBL SNU13 ATP5PB DDX1 YTHDF3 CAP1 CDC5L UPF3B TPR CHCHD1 MAPK14 ERLIN1
HNRNPL PRKCA PPIL4 EIF4H EMD ADGRB1 POLR3D RPS6KA6 FLNA DDX56 AIMP1 XAB2 RPS4Y1 MRPS7 COASY FLNB PKN2 RPP30 EIF5 MAP3K8 KRT15 POLR2A MCC ZRANB2 ALKBH7
EEF1D LIG3 LMAN2 YWHAQ HNRNPH3 TOR1AIP2 NEK9 CD2AP IMMT ZFR HSPA8 GNL3 CLIC1 PSMD3 VTA1 CNOT9 MAPK1 RPS6KB1 RAVER1 S100A8 HTATSF1 HEATR3 HSPA9 SMARCA5 TUFM
PRMT5 MIF PSMD14 MKI67 MDM2 FAF2 PTBP3 ADAMTSL4 POLR2H SRP14 RPL6 TRMT2A RPL30 RPS11 CPSF7 CCT5 ATP6V1A TSLIG3B DYNC1LI2 VDAC2 EIF4A2 PABPC3 HNRNPD XPO5 MKNK2
SF3B4 RPL35 NOC3L G3BP1 ANXA2 PSMB4 GTPBP4 SRSF3 CNOT11 MAP1S RBBP7 H1-3 GEMIN4 BCAP31 GALK1 GART H1-2 NOC4L GSK3B ANP32B SLC25A12 PHGDH EIF4E2 FASN MTDH
PARP1 TXN UBE2M NCAPG YBEY KRT5 BUD31 TCP1 SLC1A3 RACK1 H4C6 DDX54 NAA38 ELMO2 IPO9 NUMA1 HNRNPA3 YARS1 PNPLA6 HSPA6 USP10 KIF5C ATP1A3 AIFM1 AKAP8
SCYL1 TFB2M PIP4K2A DDR1 MLEC UTP3 TMPO WASHC5 SMC4 SCAF11 EIF4G3 TARS1 RPS7 COLGALT1 RCC2 RIMBP2 LYAR PDIA6 EDC4 DDOST LSM14A XRCC4 DSG1 NONO CANX
PHB2 DYNC1LI1 SNRNP70 DAP3 CTPS1 POLR1A MRPL11 FSCN1 XPO1 KIF5B ARG1 NME2 PFN1 GPRC5A SOX15 NOP9 JUP MARCKS GARS1 NMT1 PRMT1 EPS15 EBNA1BP2 TDRD5 RPS6
UNC45A IDS EIF3H ACLY GPKOW DARS1 PLOD3 DTYMK TP53BP1 ATAD1 RPS10 MTHFD1 SART3 SF3B5 AK2 SMU1 PRKAB1 CLGN ALYREF WDR36 NELFE CAPZA1 ANKRD17 LDHB DIAPH1
UBR4 DKC1 CKAP5 TBK1 C1QBP KRT77 ANXA1 HNRNPA0 HSP90AB4P GABARAPL2 KRT6A ENO1 ARHGAP4 RBM28 RFC2 DDX5 RBM22 H1-4 GCA PDHB KRT8 ILKAP CAD U2AF1 MCM4
PYCR1 ITGA4 PSMA6 RPS29 LARP4 IDH1 ATP5ME SARS1 TUBB6 IQGAP1 KRT80 PSMD1 CFL1 RRP12 U2AF2 RPS23 GNAS TRMT112 TUBB SYNE1 ABCE1 ARRB1 AP2A1 CCT3 ATP2B4
DNMT1 S100A9 HSPA2 DDX50 SGPL1 SF1 KIF2C POLD3 DDX23 ME2 ACACA RPS27 PSME3 ACTN3 NUDT21 SRRM2 RECQL RFC1 SAFB2 EXOC5 ESF1 RPS28 RFC3 MYO1F AP2S1
RPS17 CSTF2 UBL5 MRPL12 HNRNPU PHB1 TFRC PLRG1 SNRPD1 ZC3H4 UPF1 RPL7A RPL8 POLR1C LAD1 ALDH18A1 PICALM MAPRE1 CAMK2G CNBP NOP16 CDK1 ARF5 MTREX SMARCB1
DOCK8 DDRGK1 DHX16 HBE1 ATP1A2 RPS26 MAP1B STIP1 CNOT1 CDC37 FKBP8 DCTN2 NXN HEATR1 TAF15 SERBP1 SQSTM1 MCM5 POLR3A RBM39 UBE3C TTLL12 CAPNS1 RPS4X LDHA
TIA1 TBKBP1 PPP2R2A STK4 PSPC1 FGFBP1 CAPN2 BCAS2 RBM26 RNH1 PRR4 PRKAA1 LONP1 CHI3L1 PAK2 HNRNPK MRPL43 RPS14 LARP1 NKX1-1 CPSF2 FUS SUMO2 NUDC OPLAH
HNRNPF MARK4 PPP1R10 STON2 LRRC47 ACTR2 RAB10 LIMA1 LCP1 ALDH3A2 ERH PDHA1 PPT1 PSMC5 INTS6 NOB1 MRPS27 PPIG PRPF4 MARK3 VARS2 EIF2S1 CAVIN3 EIF3K RPSA
CHLSN FIP1L1 ALAD RPL31 CCT8 SRP9 IKBKB PLOD1 AHNAK PRDX6 EIF4ENIF1 GYS1 UBA1 ZC3HAV1 FLG2 PUF60 SRI SRRT DHX8 UBA7 FAR1 ABCD3 LRRC59 GVINP1 PDF
UBB CALCOCO2 CDK2 EPRS1 RBM10 EEF2 RPS15A ARPC3 EEF1A1P5 ILF3 YTHDF2 BMP2K NUSAP1 BOLA2 HNF4A TUBB1 HSPA4 SERPINB8 LRPPRC RPL37A TAGLN2 RARS2 CAPN1 RPS15 MAGEA6
IPO7 IKBKE UBD COL17A1 KRT10 SF3A2 PYCR3 FN1 CIRBP SLTM CNOT8 PABPC4 COPB1 EWSR1 ATP9A ARF6 H3-3A TUBA4A EIF2S3 NFATC2IP HMGB2 SAR1B EXOSC5 STK10 AGBL1
HNRNPR LPCAT1 HBG1 NUP188 MRPS34 ITSN2 SNRPA DECR1 RPL23 RNPEP HSPA5 HP1BP3 CNOT4 SCCPDH PGD CCT7 SEPTIN7 CAND1 EIF3A CRKL DDX55 CTNND1 ARCN1 SIRT7 POLR2C
ISG15 LUC7L3 CAMKK2 BUB3 FUBP1 DBR1 SH3BP1 EIF4G2 CALR HSPA1B COPG1 PMVK MRPS12 YES1 EIF3C API5 NUP153 PAFAH1B3 GTF2E2 MCM7 ALDOA HNRNPUL2 NQO1 TPP1 RPS20
DNAJA1 SRPK1 ELF1 HNRNPM SNRNP200 PELP1 KRT16 DNM2 SNRPD2 PDPK1 KHDRBS1 CSDE1 TOX4 RPS6KA2 VCP ZC3H11A PPP2R1A MRPS23 GAPDH PRRC2A RPL18A DNAJC13
